Transcription factor: FOXD4L5 (forkhead box D4 like 5)
Species: Homo sapiens
Database: ChEA3 tissue library, adipose
Content: genes co-expressed with the factor in samples of this tissue

Co-expressed genes (300):
ZFP14, ZSCAN30, TCEANC2, CASP10, NMNAT2, SACK1F, FOXJ3, HECW2, EPB41L2, OGA, ZNF677, TRMT10B, SHROOM4, TMC7, UACA, FIGN, GOLGA8R, CEP112, NCBP3, TENM1, NR2C2, RP11-797H7.1, RNPC3, ZNF366, MASP2,
DSG2, COL25A1, SPEF2, CEP126, SENP7, TACC1, EFCAB14, ARHGAP21, RP11-454L9.2, NKTR, APBB2, GHR, ITSN1, ZNF431, RP11-460N11.2, PREX2, ARHGEF6, TFDP2, DDX17, THUMPD1, CAPS2, ITGA1, ADGRF5, KLHL3, FAM47E,
GOLGA6L5P, ZNF736, FUT1, KLF8, AC013461.1, SDR42E1, DGKE, MYO5C, SH3D19, SLC25A30, ZDHHC21, DPP8, ZNF33A, DDR2, KLF3, TAF8, CFLAR, MYSM1, USP13, ZMAT1, ODF2L, C2CD2, ARHGAP29, PER3, HYKK,
SNX1, AR, RP11-313J2.1, GOLGA8Q, CD2AP, RPAIN, ZNF519, RBM28, EPB41L4A, MRTFB, LRRC8C, SV2B, ZNF621, PTGR2, ABCA5, RGS22, ABCC9, TEAD1, ZNF789, RBM25, SLC60A1, MTMR12, ZNF160, KDM3A, MSS51,
MARF1, SCN11A, LRCH1, NTRK2, DZANK1, ITSN2, DENND11, ZNF587, ZNF704, KANSL3, ABLIM1, ZNF667, ZNF532, CD46, PPP1R9A, LOXHD1, DNM3, CCDC158, CCDC186, PDE6C, DPY19L2P1, AKAP11, CNTNAP3B, JHY, TNRC6A,
FPGT-TNNI3K, SMARCA2, NSD3, CRYZL1, PTPN11, GBP4, SCAI, GRM7, ZMYM6, CEP95, RP11-835E18.4, SYNJ1, DMTF1, SESTD1, NSRP1, PTPRB, SETD7, ZNF439, FLT1, TRIM52, COBLL1, ZNF326, DOCK9, TMTC1, ST8SIA5,
SORBS1, ALG13, ACADSB, RUFY4, ZKSCAN8, FGF13, GABRE, ZNF347, GABPB2, WDR17, PECAM1, UBN2, DICER1, RMND5A, WHAMMP2, PARM1, SPATA31D3, MOB3B, POGZ, RBMS2, ANKHD1-EIF4EBP3, PLEKHH2, ZNF662, ATG14, SYCP2,
DNAL1, NPHP3, MTCYBP21, GNAL, AQP7, TTC3, DSC2, CEP68, ARID4A, POLI, DDHD2, DMAC2L, SLK, MPHOSPH8, KANSL1L, RNF180, B4GALNT2, ZNF507, KIAA1217, FBXW12, CADM2, STARD9, GOLGA8N, NR1D2, PAAF1,
ELK4, CCDC125, ZC3H11A, TTLL7, MTURN, GOSR1, DRC8, KDM7A, MPDZ, AC073850.6, PIK3CB, ATOSA, TSSK4, NPIPB4, AFF1, DYNC1LI2, BCL2, NR5A2, SOX5, ZNF470, ZNF280D, ADAM22, SH3GL1P1, FREM1, FRA10AC1,
ZNF585A, RCOR3, RP11-632K20.6, EP400P1, MYO6, YTHDC1, UBAP1L, FAM13A, ZNF440, CDCA4P1, ZNF620, GPR26, GPATCH8, TARBP1, PTPRM, YPEL2, ALG10B, EZH1, ATF7IP2, TRIM66, KRIT1, KIF16B, LRTOMT, TCF4, RNF38,
WNK1, LNX1, RBM26, GOLGA4, PCYOX1, MFSD6, RBSN, PALMD, KTN1, L3MBTL1, EFHC1, ZNF875, MUC3A, GOLGA6L9, PHACTR4, SLC35A3, SP1, CCDC50, SERINC3, N4BP2L2, GPRASP1, NUTM1, PNISR, IMPG1, RAPGEF5,
TTC34, GATAD1, TJP1, SSBP2, RIMKLB, SPTLC2, ZNF441, ZNF558, LUC7L2, ANGEL2, TAB2, CARF, CMSS1, AFDN, CPED1, MAPKAPK5, CXorf38, KMT5B, FRMD3, PPM1L, GRAPL, TYW5, LPGAT1, ERG, TMEM192
